# alpha-1,6-mannosylglycoprotein 2-beta-N-acetylglucosaminyltransferase activity

Organism: Caenorhabditis elegans
Source: Gene Ontology annotations
Aspect: molecular function
Evidence codes: IBA biological aspect of ancestor; IEA electronic annotation

Catalysis of the reaction: UDP-N-acetyl-D-glucosamine + alpha-D-mannosyl-1,6-(N-acetyl-beta-D-glucosaminyl-1,2-alpha-D-mannosyl-1,3)-beta-D-mannosyl-R = UDP + N-acetyl-beta-D-glucosaminyl-1,2-alpha-D-mannosyl-1,6-(N-acetyl-beta-D-glucosaminyl-1,2-alpha-D-mannosyl-1,3)-beta-D-mannosyl-R.

Genes annotated directly (1):
- gly-20 (Alpha-1,6-mannosyl-glycoprotein 2-beta-N-acetylglucosaminyltransferase): enables, IEA; IBA

Identifier: GO:0008455
Synonyms: alpha-1,6-mannosylglycoprotein beta-1,2-N-acetylglucosaminyltransferase activity
Parent terms: is a acetylglucosaminyltransferase activity; is a catalytic activity, acting on a glycoprotein
